Relations of Homo sapiens TRHDE in curated interaction databases, through Pathway Commons

TRHDE interacts with AKT1 (IntAct/BioGRID) [PMID 20856200]; C1QB (BioGRID) [PMID 33961781]; CANX (IntAct/BioGRID) [PMID 28514442, 33961781]; CKAP4 (IntAct/BioGRID) [PMID 30021884]; CLRN2 (BioGRID) [PMID 33961781]; DNAJB9 (IntAct/BioGRID) [PMID 28514442, 33961781]; EGFR (BioGRID) [PMID 28065597]; EMILIN2 (IntAct/BioGRID) [PMID 28514442, 33961781]; FBXO6 (BioGRID) [PMID 32409323]; FIBIN (BioGRID) [PMID 33961781]; FKBP14 (IntAct/BioGRID) [PMID 28514442, 33961781]; HLA-DRA (BioGRID) [PMID 33961781]; ICOS (BioGRID) [PMID 33961781]; KIRREL1 (IntAct/BioGRID) [PMID 28514442]; LCN6 (BioGRID) [PMID 33961781]; LEMD3 (IntAct/BioGRID) [PMID 28514442, 33961781]; MAN1A2 (IntAct/BioGRID) [PMID 28514442, 33961781]; MANEA (IntAct/BioGRID) [PMID 28514442, 33961781]; MESD (IntAct/BioGRID) [PMID 28514442, 33961781]; MUL1 (IntAct/BioGRID) [PMID 28514442, 33961781]; NUDCD2 (BioGRID) [PMID 32665550]; REG3A (HPRD) [PMID 10662590]; SCHIP1 (IntAct) [PMID 20195357]; TMTC3 (IntAct/BioGRID) [PMID 28514442]; TSPAN3 (IntAct/BioGRID) [PMID 28514442, 33961781].
TRHDE interacts with VAMP5 (BioGRID) [PMID 33961781].